G protein-coupled receptor signaling pathway involved in social behavior
Drosophila melanogaster, Gene Ontology annotations

Any G protein-coupled receptor signaling pathway that is involved in social behavior.

Identifier: GO:1904068
Synonyms: G protein coupled receptor protein signaling pathway involved in social behavior; G protein coupled receptor protein signaling pathway involved in social behaviour; G protein coupled receptor protein signalling pathway involved in social behavior; G protein coupled receptor protein signalling pathway involved in social behaviour; G-protein coupled receptor protein signal transduction involved in social behavior; G-protein coupled receptor protein signal transduction involved in social behaviour
Parent terms: is a G protein-coupled receptor signaling pathway; part of social behavior
Aspect: biological process
Evidence codes: IMP mutant phenotype

Genes annotated directly (1):
- Oamb (Octopamine receptor in mushroom bodies): involved in, IMP PMID:24923784
